catechol-containing compound metabolic process
Mus musculus, Gene Ontology annotations

The chemical reactions and pathways involving a compound containing a pyrocatechol (1,2-benzenediol) nucleus or substituent.

Identifier: GO:0009712
Parent terms: is a phenol-containing compound metabolic process
Child terms with annotated genes: catecholamine metabolic process (44); catechol-containing compound biosynthetic process (21); catechol-containing compound catabolic process (7)
Aspect: biological process
Evidence codes: IMP mutant phenotype

Genes annotated directly (1):
- Comt (catechol-O-methyltransferase): acts upstream of or within, IMP (occurs in liver) PMID:19930170; IMP (occurs in cerebral cortex) PMID:19930170; IMP (occurs in corpus striatum) PMID:19930170; IMP (occurs in duodenum) PMID:19930170

Further genes annotated to more specific terms (43):
- Agtr1a (angiotensin II receptor, type 1a)
- Agtr2 (angiotensin II receptor, type 2)
- Aldh2 (aldehyde dehydrogenase 2, mitochondrial)
- Atp7a (ATPase, copper transporting, alpha polypeptide)
- Crhr2 (corticotropin releasing hormone receptor 2)
- Cyp2d22 (cytochrome P450, family 2, subfamily d, polypeptide 22)
- Dao (D-amino acid oxidase)
- Dbh (dopamine beta hydroxylase)
- Ddc (dopa decarboxylase)
- Drd2 (dopamine receptor D2)
- Ednra (endothelin receptor type A)
- Epas1 (endothelial PAS domain protein 1)
- Gata3 (GATA binding protein 3)
- Gch1 (GTP cyclohydrolase 1)
- Gnat2 (G protein subunit alpha transducin 2)
- Gpr37 (G protein-coupled receptor 37)
- Grin2a (glutamate receptor, ionotropic, NMDA2A (epsilon 1))
- Hand2 (heart and neural crest derivatives expressed 2)
- Hprt1 (hypoxanthine phosphoribosyltransferase 1)
- Insm1 (insulinoma-associated 1)
- Kl (klotho)
- Ly6e (lymphocyte antigen 6 family member E)
- Maoa (monoamine oxidase A)
- Mdga1 (MAM domain containing glycosylphosphatidylinositol anchor 1)
- Myo5a (myosin VA)
- Ndufs4 (NADH:ubiquinone oxidoreductase core subunit S4)
- Npr1 (natriuretic peptide receptor 1)
- Nr4a2 (nuclear receptor subfamily 4, group A, member 2)
- Pnmt (phenylethanolamine-N-methyltransferase)
- Prkn (parkin RBR E3 ubiquitin protein ligase)
- Rnf180 (ring finger protein 180)
- Rtl4 (retrotransposon Gag like 4)
- Slc1a1 (solute carrier family 1 (neuronal/epithelial high affinity glutamate transporter, system Xag), member 1)
- Slc6a3 (solute carrier family 6 (neurotransmitter transporter, dopamine), member 3)
- Slitrk1 (SLIT and NTRK-like family, member 1)
- Snca (synuclein, alpha)
- Sncaip (synuclein, alpha interacting protein (synphilin))
- Sncb (synuclein, beta)
- Spr (sepiapterin reductase)
- Sult1a1 (sulfotransferase family 1A, phenol-preferring, member 1)
- Tgfb2 (transforming growth factor, beta 2)
- Th (tyrosine hydroxylase)
- Tomt (transmembrane O-methyltransferase)
